Gene list: Biliary Tract Neoplasm
Species: Homo sapiens
Database: Enrichr library GeDiPNet 2023
Set type: genes associated with a disease
Resource: http://gedipnet.bicnirrh.res.in/

Genes (9):
- PTPN3 (protein tyrosine phosphatase non-receptor type 3)
- PRKACB (protein kinase cAMP-activated catalytic subunit beta)
- STK11 (serine/threonine kinase 11)
- IDH1 (isocitrate dehydrogenase (NADP(+)) 1)
- IDH2 (isocitrate dehydrogenase (NADP(+)) 2)
- ERBB2 (erb-b2 receptor tyrosine kinase 2)
- CDKN2A (cyclin dependent kinase inhibitor 2A)
- RNF43 (ring finger protein 43)
- ELF3 (E74 like ETS transcription factor 3)
